# TG(18:1(9Z)/20:2n6/22:5(4Z,7Z,10Z,13Z,16Z))

Organism: Homo sapiens
Source: Harmonizome dataset HMDB Metabolites of Enzymes
Set type: metabolite
Association: protein-metabolite associations by manual literature curation
Measurement: association by literature curation

Genes (34):
PLB1, PNLIP, APOB, LIPG, APOE, P4HB, MOGAT3, MTTP, APOA4, LIPF, DGAT1, MGLL, APOA5, LPL, CPT1A, CETP, CES1, LIPA, PNLIPRP2, CPT2, PNPLA3, CD36, MOGAT1, CPT1B, LIPE,
MOGAT2, DGAT2, PNLIPRP1, CEL, APOC3, SLC27A1, PNPLA4, LIPC, APOA1

Link: http://www.hmdb.ca/metabolites/HMDB50053
